# Bone Marrow-L1-CD8 T

Organism: Homo sapiens
Source: Enrichr library Azimuth 2023
Set type: marker genes of a cell type
Resource: https://azimuth.hubmapconsortium.org/

Genes (9):
- CCL5 (C-C motif chemokine ligand 5)
- CD3D (CD3 delta subunit of T-cell receptor complex)
- CD3E (CD3 epsilon subunit of T-cell receptor complex)
- CD3G (CD3 gamma subunit of T-cell receptor complex)
- CD8A (CD8 subunit alpha)
- GZMH (granzyme H)
- NELL2 (neural EGFL like 2)
- S100B (S100 calcium binding protein B)
- TRGC2 (T cell receptor gamma constant 2)
